THAP9 (THAP domain containing 9)
Homo sapiens, DoRothEA, low-confidence levels D and E

Confidence scale: A (highest, curated) to E (lowest, predicted from motifs or co-expression)

Confidence E, positive mode of regulation (223):
AASDH, ABHD10, ANAPC4, ANKRD46, AP4B1, ARHGAP19, ARL14EP, ATG4C, ATM, ATPSCKMT, BBIP1, BBS10, BET1, BIRC2, BRCA1, BTBD8, C11orf71, C18orf54, C2CD5, C2orf42, CASP8AP2, CCDC121, CCDC30, CCDC90B, CDC16,
CDK13, CENPQ, CEP162, CEP43, CEP44, CETN3, CGGBP1, CHTOP, CIBAR1, CLDN12, CLK4, CNOT4, COMMD3, COPS5, COQ5, CWC15, DCAF17, DPY19L4, DUSP19, DZANK1, EFCAB7, ELP1, ERCC6, ERI2, ETFBKMT,
EXD2, FAM149B1, FAM217B, FAM227B, FASTKD1, FBXL4, FGFR1OP2, FPGT, FXR1, GABPA, GALC, GIN1, GLIPR1L2, GOPC, GPBP1, GTPBP10, HAUS3, HEATR6, HEMK1, HEMK2, HERC4, ICE2, IKZF5, INTS8, JRKL,
KATNAL2, KBTBD3, KBTBD7, KIF27, KIF3A, KLHL9, KMT5B, KRABD4, LIAS, LIPT1, LMAN2L, LMLN, LRIF1, LYRM7, MCMDC2, METAP1D, METTL15, METTL4, MIS12, MPHOSPH8, MRPL46, MRPS31, MSANTD2, MTERF1, MTERF3,
MTO1, MTRF1, MYNN, N4BP2L2, NOL8, NSUN3, NSUN6, OMA1, ORC4, OSGEPL1, PAFAH2, PAPOLA, PCM1, PCMTD2, PMS1, PPID, PRIMPOL, PSPN, PTCD2, PTGES3, PTGR3, PWWP2A, RAD17, RAD52, RAD54B,
RBAK, RBM12B, RBM18, RBM23, RBM48, RCHY1, RESF1, RFESD, RWDD3, SASS6, SENP8, SLF1, SMARCAD1, SNRNP48, SP4, SPEF2, SRRM5, SUGT1, SUPT20H, SWT1, TBCK, TCEANC, TDRD3, TEFM, TFCP2,
TGDS, THAP1, THAP2, TIGD7, TMEM170A, TMEM260, TMEM42, TOGARAM1, TRA2A, TRIP11, TRMT10A, TRMT13, TRMT1L, TTC5, TUBD1, UBE3B, VPS50, WDR5B, WDSUB1, XPNPEP3, XPO1, YIPF4, ZBED8L, ZBTB1, ZCCHC8,
ZCCHC9, ZFP62, ZFP90, ZFYVE21, ZKSCAN7, ZMYM1, ZNF138, ZNF140, ZNF180, ZNF181, ZNF184, ZNF19, ZNF211, ZNF214, ZNF24, ZNF253, ZNF260, ZNF280D, ZNF320, ZNF385C, ZNF41, ZNF44, ZNF443, ZNF471, ZNF493,
ZNF518A, ZNF527, ZNF540, ZNF546, ZNF569, ZNF585A, ZNF605, ZNF616, ZNF620, ZNF630, ZNF638, ZNF674, ZNF713, ZNF776, ZNF780B, ZNF799, ZNF816, ZNF823, ZNF84, ZNF844, ZNF879, ZNF91, ZSCAN26
